# G protein-coupled receptor heterodimeric complex

Organism: Rattus norvegicus
Source: Gene Ontology annotations
Aspect: cellular component
Evidence codes: IBA biological aspect of ancestor; IEA electronic annotation; ISO sequence orthology; ISS sequence or structural similarity

A protein complex that contains two G protein-coupled receptors (GPCRs) of different subtypes. Formation of a GPCR heterodimer may alter the functional property of the GPCR.

Genes annotated directly (5):
- Gabbr1 (gamma-aminobutyric acid type B receptor subunit 1): part of, ISS; IBA; IEA; ISO
- Gabbr2 (gamma-aminobutyric acid type B receptor subunit 2): part of, ISS; IBA; ISO
- Gpr156 (G protein-coupled receptor 156): part of, IBA
- Sstr1 (somatostatin receptor 1): part of, ISO
- Sstr2 (somatostatin receptor 2): part of, ISO

Identifier: GO:0038039
Synonyms: G-protein coupled receptor heterodimer; G-protein coupled receptor heterodimeric complex; GPCR heterodimer
Parent terms: is a G protein-coupled receptor dimeric complex
